REACTOME_REGULATION_OF_CDH1_MRNA_TRANSLATION_BY_MICRORNAS
Homo sapiens, MSigDB 2026.2.Hs, Reactome pathways

Regulation of CDH1 mRNA translation by microRNAs

Exact source: R-HSA-9764562

Members (15):
TNRC6C, MOV10, MIR10B, TNRC6A, MIR9-3, CDH1, MYC, MIR9-1, TNRC6B, MYCN, MIR9-2, AGO1, AGO3, AGO2, AGO4
